AGGGAAG
Mus musculus, miEAA, miRBase Seed family mature

microRNAs (2):
- mmu-miR-6976-5p
- mmu-miR-7665-5p
